Organism: Gallus gallus
Source: Gene Ontology annotations
Aspect: biological process
Evidence codes: IEA electronic annotation

Genes annotated directly (1):
- SLC1A1 (solute carrier family 1 member 1): involved in, IEA

GO term: conditioned place preference
The associative learning process by which an animal learns and remembers an association between a neutral, unchanging environment and a putatively rewarding, internal state produced by a xenobiotic or drug.
Identifier: GO:1990708
Parent terms: is a associative learning
